Set: hs3st3a1
Species: Homo sapiens
Database: Harmonizome dataset GeneRIF Biological Term Annotations
Description: heparan sulfate (glucosamine) 3-O-sulfotransferase 3A1. Heparan sulfate biosynthetic enzymes are key components in generating a myriad of distinct heparan sulfate fine structures that carry out multiple biologic activities. The enzyme encoded by this gene is a member of the heparan sulfate biosynthetic enzyme family. It is a type II integral membrane protein and possesses heparan sulfate glucosaminyl 3-O-sulfotransferase activity. The sulfotransferase domain of this enzyme is highly similar to the same domain of heparan sulfate D-glucosaminyl 3-O-sulfotransferase 3B1, and these two enzymes sulfate an identical disaccharide. This gene is widely expressed, with the most abundant expression in liver and placenta. [provided by RefSeq, Dec 2014] (NCBI Entrez Gene Database, 9955)
Set type: biological term
Association: gene-biological term associations from literature-supported statements describing functions of genes
Measurement: association by literature curation

Genes (2):
- HS3ST3A1 (heparan sulfate-glucosamine 3-sulfotransferase 3A1)
- HS3ST3B1 (heparan sulfate-glucosamine 3-sulfotransferase 3B1)
